# Polyvalvular heart disease syndrome ORPHA:228410

Organism: Homo sapiens
Source: Enrichr library Orphanet Augmented 2021
Set type: genes associated with a disease
Resource: http://www.orphadata.org/

Genes (101):
- ASXL2 (ASXL transcriptional regulator 2)
- TENT2 (terminal nucleotidyltransferase 2)
- FBXO11 (F-box protein 11)
- SON (SON DNA and RNA binding protein)
- PICALM (phosphatidylinositol binding clathrin assembly protein)
- USF3 (upstream transcription factor family member 3)
- SMG1 (SMG1 nonsense mediated mRNA decay associated PI3K related kinase)
- NIPBL (NIPBL cohesin loading factor)
- HELZ (helicase with zinc finger)
- RNF38 (ring finger protein 38)
- ERBIN (erbb2 interacting protein)
- EPC2 (enhancer of polycomb 2)
- RESF1 (retroelement silencing factor 1)
- WNK1 (WNK lysine deficient protein kinase 1)
- SP3 (Sp3 transcription factor)
- CNOT6L (CCR4-NOT transcription complex subunit 6 like)
- YTHDC1 (YTH N6-methyladenosine RNA binding protein C1)
- FAM13B (family with sequence similarity 13 member B)
- CSGALNACT2 (chondroitin sulfate N-acetylgalactosaminyltransferase 2)
- RYBP (RING1 and YY1 binding protein)
- N4BP1 (NEDD4 binding protein 1)
- HIVEP2 (HIVEP zinc finger 2)
- ATXN7 (ataxin 7)
- KMT2E (lysine methyltransferase 2E (inactive))
- SLAIN2 (SLAIN family member 2)
- ELK4 (ETS transcription factor ELK4)
- MED13L (mediator complex subunit 13L)
- HIVEP1 (HIVEP zinc finger 1)
- SPOPL (speckle type BTB/POZ protein like)
- MED13 (mediator complex subunit 13)
- IKZF5 (IKAROS family zinc finger 5)
- ROCK1 (Rho associated coiled-coil containing protein kinase 1)
- WWP1 (WW domain containing E3 ubiquitin protein ligase 1)
- SYNRG (synergin gamma)
- XRN1 (5'-3' exoribonuclease 1)
- MEF2A (myocyte enhancer factor 2A)
- MORC3 (MORC family CW-type zinc finger 3)
- TUT7 (terminal uridylyl transferase 7)
- WAC (WW domain containing adaptor with coiled-coil)
- ZC3H11A (zinc finger CCCH-type containing 11A)
- DYRK1A (dual specificity tyrosine phosphorylation regulated kinase 1A)
- HIPK1 (homeodomain interacting protein kinase 1)
- OTUD4 (OTU deubiquitinase 4)
- SCAF8 (SR-related CTD associated factor 8)
- TRIP12 (thyroid hormone receptor interactor 12)
- WDR26 (WD repeat domain 26)
- CHD2 (chromodomain helicase DNA binding protein 2)
- SLC12A6 (solute carrier family 12 member 6)
- BRD10 (bromodomain containing 10)
- EP300 (EP300 lysine acetyltransferase)
- FOXJ3 (forkhead box J3)
- PUM2 (pumilio RNA binding family member 2)
- FCHSD2 (FCH and double SH3 domains 2)
- PAK2 (p21 (RAC1) activated kinase 2)
- TLK1 (tousled like kinase 1)
- SEC24B (SEC24 homolog B, COPII component)
- SHOC2 (SHOC2 leucine rich repeat scaffold protein)
- WAPL (WAPL cohesin release factor)
- USP34 (ubiquitin specific peptidase 34)
- ITSN2 (intersectin 2)
- SOS1 (SOS Ras/Rac guanine nucleotide exchange factor 1)
- HECA (HECA ribonucleoprotein granule regulator)
- TAB2 (TGF-beta activated kinase 1 (MAP3K7) binding protein 2)
- USP24 (ubiquitin specific peptidase 24)
- ZFC3H1 (zinc finger C3H1-type containing)
- MARF1 (meiosis regulator and mRNA stability factor 1)
- BICRAL (BICRA like chromatin remodeling complex associated protein)
- TBC1D15 (TBC1 domain family member 15)
- RNF111 (ring finger protein 111)
- HIPK3 (homeodomain interacting protein kinase 3)
- CAB39 (calcium binding protein 39)
- TMEM131 (transmembrane protein 131)
- TAB3 (TGF-beta activated kinase 1 (MAP3K7) binding protein 3)
- STRN (striatin)
- CCSER2 (coiled-coil serine rich protein 2)
- SMCHD1 (structural maintenance of chromosomes flexible hinge domain containing 1)
- SOS2 (SOS Ras/Rho guanine nucleotide exchange factor 2)
- ZC3H7A (zinc finger CCCH-type containing 7A)
- ZCCHC2 (zinc finger CCHC-type containing 2)
- ATP11B (ATPase phospholipid transporting 11B (putative))
- TRAPPC10 (trafficking protein particle complex subunit 10)
- BRAF (B-Raf proto-oncogene, serine/threonine kinase)
- USP25 (ubiquitin specific peptidase 25)
- RASA2 (RAS p21 protein activator 2)
- SENP6 (SUMO specific peptidase 6)
- SETX (senataxin)
- PIKFYVE (phosphoinositide kinase, FYVE-type zinc finger containing)
- CREBBP (CREB binding lysine acetyltransferase)
- BRWD3 (bromodomain and WD repeat domain containing 3)
- PTPN12 (protein tyrosine phosphatase non-receptor type 12)
- RANBP9 (RAN binding protein 9)
- OSBPL8 (oxysterol binding protein like 8)
- KAT6A (lysine acetyltransferase 6A)
- FBXL3 (F-box and leucine rich repeat protein 3)
- PPP4R3A (protein phosphatase 4 regulatory subunit 3A)
- ZBTB1 (zinc finger and BTB domain containing 1)
- ARFGEF1 (ARF guanine nucleotide exchange factor 1)
- GNA13 (G protein subunit alpha 13)
- MTMR10 (myotubularin related protein 10)
- PAPOLA (poly(A) polymerase alpha)
- PATL1 (PAT1 homolog 1, processing body mRNA decay factor)
